Gene list: GOMF_SH3_DOMAIN_BINDING
Species: Mus musculus
Database: MSigDB 2026.2.Mm, GO molecular function
Description: SH3 domain binding
Exact source: GO:0017124

Members (89):
- Rims1 (regulating synaptic membrane exocytosis 1)
- Asap1 (ArfGAP with SH3 domain, ankyrin repeat and PH domain1)
- Evl (Ena-vasodilator stimulated phosphoprotein)
- Khdrbs1 (KH domain containing, RNA binding, signal transduction associated 1)
- Grik5 (glutamate receptor, ionotropic, kainate 5 (gamma 2))
- Dennd1a (DENN domain containing 1A)
- Wipf3 (WAS/WASL interacting protein family, member 3)
- Gja1 (gap junction protein, alpha 1)
- Gpx1 (glutathione peroxidase 1)
- Ilk (integrin linked kinase)
- Adam12 (ADAM metallopeptidase domain 12)
- Errfi1 (ERBB receptor feedback inhibitor 1)
- Ptpn22 (protein tyrosine phosphatase, non-receptor type 22 (lymphoid))
- Sh3gl1 (SH3-domain GRB2-like 1)
- Plscr1l1 (phospholipid scramblase 1 like 1)
- Picalm (phosphatidylinositol binding clathrin assembly protein)
- Wasf2 (WASP family, member 2)
- Mapt (microtubule-associated protein tau)
- Dnm2 (dynamin 2)
- Prrt2 (proline-rich transmembrane protein 2)
- Acp1 (acid phosphatase 1, soluble)
- Dab2ip (disabled 2 interacting protein)
- Cblc (Cbl proto-oncogene c)
- Arhgap31 (Rho GTPase activating protein 31)
- Cd2ap (CD2-associated protein)
- Map4k3 (mitogen-activated protein kinase kinase kinase kinase 3)
- Was (Wiskott-Aldrich syndrome)
- Sh3bp5 (SH3-domain binding protein 5 (BTK-associated))
- Rufy2 (RUN and FYVE domain-containing 2)
- Abi1 (abl interactor 1)
- Drd4 (dopamine receptor D4)
- Rad9a (RAD9 checkpoint clamp component A)
- Afap1 (actin filament associated protein 1)
- Zfp106 (zinc finger protein 106)
- Dpysl3 (dihydropyrimidinase-like 3)
- Adam19 (ADAM metallopeptidase domain 19)
- Uvrag (UV radiation resistance associated gene)
- Hip1r (huntingtin interacting protein 1 related)
- Ncf1 (neutrophil cytosolic factor 1)
- Sh3bp1 (SH3-domain binding protein 1)
- Mypn (myopalladin)
- Shank3 (SH3 and multiple ankyrin repeat domains 3)
- Khdrbs2 (KH domain containing, RNA binding, signal transduction associated 2)
- Ptpn6 (protein tyrosine phosphatase, non-receptor type 6)
- Enah (ENAH actin regulator)
- Lyn (Lyn proto-oncogene, Src family tyrosine kinase)
- Adam15 (ADAM metallopeptidase domain 15)
- Vasp (vasodilator-stimulated phosphoprotein)
- Rufy1 (RUN and FYVE domain containing 1)
- Pdcd6ip (programmed cell death 6 interacting protein)
- Mical1 (microtubule associated monooxygenase, calponin and LIM domain containing 1)
- Ptpn12 (protein tyrosine phosphatase, non-receptor type 12)
- Arhgap27 (Rho GTPase activating protein 27)
- Synj1 (synaptojanin 1)
- Crb3 (crumbs family member 3)
- Sos1 (SOS Ras/Rac guanine nucleotide exchange factor 1)
- Sh3bp2 (SH3-domain binding protein 2)
- Inpp5d (inositol polyphosphate-5-phosphatase D)
- Mbp (myelin basic protein)
- Cd3e (CD3 antigen, epsilon polypeptide)
- Elmo1 (engulfment and cell motility 1)
- Dnm1 (dynamin 1)
- Espn (espin)
- Efs (embryonal Fyn-associated substrate)
- Shank2 (SH3 and multiple ankyrin repeat domains 2)
- Noxa1 (NADPH oxidase activator 1)
- Shank1 (SH3 and multiple ankyrin repeat domains 1)
- Hcls1 (hematopoietic cell specific Lyn substrate 1)
- Crk (Crk proto-oncogene, adaptor protein)
- Wipf1 (WAS/WASL interacting protein family, member 1)
- Sgip1 (SH3-domain GRB2-like (endophilin) interacting protein 1)
- Afap1l2 (actin filament associated protein 1-like 2)
- Reps1 (RalBP1 associated Eps domain containing protein)
- Cyba (cytochrome b-245, alpha polypeptide)
- Akap5 (A kinase anchor protein 5)
- Synj2 (synaptojanin 2)
- Fmn1 (formin 1)
- Zfp384 (zinc finger protein 384)
- Adam9 (ADAM metallopeptidase domain 9)
- Cttnbp2 (cortactin binding protein 2)
- Plscr2 (phospholipid scramblase 2)
- Plscr1 (phospholipid scramblase 1)
- Dnm3 (dynamin 3)
- Lancl1 (LanC (bacterial lantibiotic synthetase component C)-like 1)
- Cntnap1 (contactin associated protein-like 1)
- Cbl (Cbl proto-oncogene)
- Prkce (protein kinase C, epsilon)
- Grb2 (growth factor receptor bound protein 2)
- Ostf1 (osteoclast stimulating factor 1)
